GO term: RNA polymerase II preinitiation complex assembly
Species: Dictyostelium discoideum
Database: Gene Ontology annotations
Description: The formation of a large multiprotein-DNA complex that self-assembles on gene promoter through the sequential recruitment of the general initiation factors that compose the preinitiation complex (PIC) (which may include TFIIA, TFIIB, TFIID, TFIIE, TFIIF, and TFIIH complexes). The PIC engages RNA polymerase II on its DNA template strand and sparks polymerization of the first few RNA nucleotides of the nascent transcript, of which 8 are base-paired with the DNA template within a DNA bubble. PIC assembly may result in a pause step, which marks the end of the PIC assembly and may be followed by promoter clearance (exact synonym: promoter escape). For RNA polymerase II PIC assembly is preceded by the formation of a nucleosome-free region that allows the transcription machinery to access the promoter DNA.
Identifier: GO:0051123
Synonyms: RNA polymerase II transcription PIC biosynthesis; RNA polymerase II transcription PIC formation; RNA polymerase II transcriptional preinitiation complex assembly; RNA polymerase II transcriptional preinitiation complex formation
Parent terms: is a transcription preinitiation complex assembly; part of transcription initiation at RNA polymerase II promoter
Aspect: biological process
Evidence codes: IBA biological aspect of ancestor; IEA electronic annotation; ISS sequence or structural similarity

Genes annotated directly (2):
- gtf2b (transcription initiation factor IIB): involved in, ISS; IBA
- taf11 (TFIID subunit): involved in, IEA; IBA

Genes annotated directly: involved in, IBA (8):
taf12, taf9, taf1, taf6, dr1, taf7, gtf2a2, DDB_G0268982
